pyrimidine nucleotide transport
Dictyostelium discoideum, Gene Ontology annotations

The directed movement of a pyrimidine nucleotide, any compound consisting of a pyrimidine nucleoside esterified with (ortho)phosphate, into, out of or within a cell.

Identifier: GO:0006864
Parent terms: is a nucleotide transport
Child terms with annotated genes: pyrimidine nucleotide import into mitochondrion (1)
Aspect: biological process
Evidence codes: ISS sequence or structural similarity

Genes annotated directly (1):
- rimA (mitochondrial substrate carrier family protein): acts upstream of or within, ISS
